Transcription factor: GLIS3 (GLIS family zinc finger 3)
Species: Homo sapiens
Database: ChEA3 tissue library, heart
Content: genes co-expressed with the factor in samples of this tissue

Co-expressed genes (300):
GALNT2, ATP10D, TRAM2, FAS, SHC3, COL1A2, COL4A4, ALDH1L2, PRKCA, PAPSS2, SLC2A10, RECK, HHIPL1, PCDHGB5, CALHM5, LOXL1, HTR7P1, P4HB, SEC24D, RAB11FIP5, CERCAM, PNMA2, TBC1D2B, BCAR3, GALNT10,
SHISAL1, EXT2, SPOCK1, ADAM9, CCDC80, RP11-686D22.3, THBS1, DPP4, ANXA5, COL8A1, EDIL3, VAX2, FN1, NNMT, STAT1, EGFR, RUNX1, LTBR, PDLIM2, PCDHGA12, IKBIP, TPST1, LIMA1, EVA1A, KLHL5,
IL10RB, RP11-686D22.7, MAN2B2, EHD2, SUMF1, NQO1, G6PD, SLC25A43, CDH11, GNG12, FAP, RCN3, TSHZ3, LTBP2, VASN, MRC2, MFAP3L, CD44, P4HA2, VGLL3, LRP10, PLBD2, MMP14, SNX33, DDAH1,
QSOX1, TWF1, PRR16, PKD2, DDR2, LOXL2, PLOD1, CLMP, PLPPR2, LAMP2, SLC9D1, STARD5, EVC, SEL1L3, SLC66A1LP, GBA1, CGREF1, AC108463.2, SPARC, ABC13-48559800H2.1, JHY, TNFRSF10D, PXDN, NIBAN2, ITGB1,
ADCY7, MEGF6, EDA2R, SLC39A11, TMED3, COL4A1, BACE2, ANKIB1, ADAM12, SH3RF1, PIEZO1, TRPA1, SEC61A1, ATP2C1, ULBP2, GLS, COL5A2, PLXNA3, TXNRD1, SYNC, MVP, APBB2, B4GALT1, GSDME, LOX,
AC090094.1, ITGA5, IFNWP19, PLK3, ABCC1, TIMP2, FAM114A1, BACE1, LRRC8E, NABP1, SLC39A6, SUSD1, TMEM44, COL4A2, TOR1B, PRUNE2, LGALS1, ASAP2, GLIPR1, TMC3, MOV10L1, MTX1LP, CALD1, THBS2, TPBG,
HIF1A, ANXA2, DAW1, LY96, MYH13, CD200, OSMR, DNAI3, GTF2H1, MYOF, POLH, ASPHD1, MFSD1, WNK4, STIMATE, SPRED3, SCARB2, TM9SF1, PRSS23, DNAAF8, PPP1R18, KRT7, HEG1, CPA4, SHC1,
PLA2R1, DTD2, FSTL1, CA12, ERGIC1, BTBD19, MGARP, TSSK5P, CNTNAP1, AMOTL2, NAGLU, MMP2, FKBP9, SEMA4F, SLC9A7, SLC22A23, ITGB5, FANK1, AMPD2, GALNT5, ANTXR1, MYO1B, PXDC1, CFAP300, DOK1,
KDELR3, CCN2, APMAP, ITGBL1, CALU, CCIN, OXTR, EXT1, CTD-2514C3.1, CARS1, RRBP1, FBLN2, STXBP5, AKR1C3, CFH, ADAMTS2, PLSCR4, RUSC2, PLOD3, PDIA5, ARF4, TK2, FKBP14, STAT2, NDST1,
PDCD1LG2, KIRREL3, TNFAIP6, COL1A1, KCTD16, UCHL1, NAGPA, CEMIP, MFAP5, ANO10, LIPA, TMEM171, HTR2A, MICAL2, RIC1, KRT87P, TNFRSF10B, ZNF699, RAB36, TIMM8AP1, CBLN3, TXNDC5, LAMP1, CAP1, IRAK1,
ACTN1, ANKRD13A, MAN1B1, MTCL3, SRPX2, HSF2BP, DNASE2, CTIF, MCFD2, DEPDC7, LRP12, TAGLN, DRAM1, EDEM1, STX2, TMEM181, MICAL1, GOLGA5, F2R, SLFN12, ENTPD7, NIPA1, EFEMP1, AC098614.2, DUSP14,
SEPTIN11, BTD, VOPP1, PIGV, LRRC59, GLT8D2, RP1-199J3.5, YIPF5, SH3BGRL3, RUNX2, P4HA3, KIF3B, ATL3, MYO1D, PID1, GGN, CNST, PLOD2, WASHC5, NFASC, TMEM165, TWSG1, FKBP10, ZMAT3, LRP1
